# lens disease

Organism: Rattus norvegicus
Source: Rat Genome Database disease ontology annotations
Evidence codes: ISO sequence orthology; ISS sequence or structural similarity

An eye disease that affects the lens of the eye, which is the transparent disc that focuses light to the photosensors in the back of the eye.

Genes annotated directly (3):
- Adamtsl4 (ADAMTS-like 4): ISS from MouseDO
- C1qtnf5 (C1q and TNF related 5): ISO from CTD PMID:16123441
- Siah2 (siah E3 ubiquitin protein ligase 2): ISO from CTD PMID:24282676

Further genes annotated to more specific terms (254):
Abhd12, Acvr1, Adam10, Adamts17, Aff4, Agk, Akr1b1, Aldh18a1, Aldh3a1, Alms1, Ankrd11, Anxa1, Arhgap35, Arhgap5, Arl2, Arv1, Asph, Atad3a, Atm, Atp2b1, B2m, Bcor, Bfsp1, Bfsp2, Brca2,
Brca2m1Uwm, Cacna1s, Casp3, Casp9, Cat, Cav1, Cbs, Cck, Ccl11, Cdkn1b, Cdkn1b<em1Musc>, Cdkn1b<em4Musc>, Cdkn1b<we>, Chd7, Chmp4b, Chrna3, Clock, Clpb, Col11a1, Col18a1, Col1a2, Col2a1, Col4a1, Col5a1, Copb1,
Cryaa, Cryab, Cryba1, Cryba1<Nuc1Dbsa>, Cryba2, Cryba4, Crybb1, Crybb2, Crybb3, Cryga, Crygb, Crygc, Crygd, Crygs, Ctdp1, Cth, Cyp27b1, Ddx3x, Dkc1, Dmd, Dnase2b, Dnmbp, Dync1h1, Eif2a, Elovl4,
Elp4, Ep300, Epg5, Epha2, Epm2a, Ercc1, Ercc2, Ercc6, Esr1, Eya1, Fam177a1, Far1, Fas, Fat4, Fbn1, Fdft1, Fdxr, Fezf2, Fgf2, Fgfr1, Foxe3, Ftl1, Fto, Fyco1, G6pd,
Galk1, Galt, Galt<em3Mcwi>, Gata6, Gbf1, Gclc, Gcnt2, Gemin4, Gfap, Gfer, Ghr, Gja3, Gja8, Gja8<m1Cas>, Gja8<m1Cub>, Gls, Gpx1, Gsr, Gstm1, Gstp1, Gstt1, Hdlbp, Hpcal1, Hsf4, Hspa1a,
Hspa1b, Hspg2, Hycc1, Iars2, Ifng, Igsf10, Il18, Ildr1, Inpp5k, Ints1, Itm2b, Jam3, Kcna4, Kif11, Kif1a, Klb, Klhl15, Kras, Lemd2, Lig3, Lim2, Lrp2, Lss, Ltbp2, Maf,
Map2k1, Med27, Mip, Mir184, Mir204, Mir221, Mmaa, Mmachc, Mmp3, Morc2, Msmo1, Mt2, Mthfr, Mvk, Myh9, Nacc1, Nat2, Ndrg2, Nfe2l2, Nfia, Nhlrc1, Nhs, Nlrp3, Nmnat1, Nol3,
Notch1, Nr3c1, Ntrk1, Nup188, Ocrl, Ogg1, Opa3, P3h2, Pank4, Pax6, Pex11b, Pex7, Pik3c2a, Pitx2, Pitx3, Pon1, Por, Prps1, Psmc3, Ptch1, Pten, Rab18, Rab3gap1, Rab3gap2, Rag1,
Rdh11, Rho, Rhoa, Ryr1, Sars2, Scaper, Sil1, Sipa1l3, Sirt1, Six6, Slc16a12, Slc19a2, Slc2a1, Slc2a3, Slc33a1, Slc35a2, Slc39a13, Slc4a4, Slc7a8, Slc9a1, Smad4, Snrnp200, Sod1, Sod2, Sord,
Sos1, Srd5a3, Stag3, Supt7l, Syn1, Taldo1, Tbc1d20, Tdrd7, Tfap2a, Tgfbi, Tkfc, Tp53, Trpm3, Trpv4, Tubb3, Ube3b, Unc45b, Vim, Vldlr, Vps13b, Vps4a, Vsx2, Wfs1, Wfs1<em1Ptsn>, Wrn,
Wt1, Xdh, Xrcc1, Xylt2

Identifier: DOID:110
Synonyms: lens diseases
Parent terms: is a eye disease
Child terms with annotated genes: lens subluxation (10); cataract (245); Aphakia (3)
